Disease: Myopia 25, Autosomal Dominant
Species: Homo sapiens
Database: Rat Genome Database disease ontology annotations
Identifier: DOID:9000065
Synonyms: P4HA2-RELATED CONDITION
Parent terms: is a myopia
Evidence codes: IAGP association of genotype and phenotype

Genes annotated directly (5):
- POLA1 (DNA polymerase alpha 1, catalytic subunit): IAGP from ClinVar PMID:25741868
- AIPL1 (AIP like 1 HSP90 co-chaperone): IAGP from ClinVar PMID:10873396
- VPS13B (vacuolar protein sorting 13 homolog B): IAGP from ClinVar PMID:25741868
- VCAN (versican): IAGP from ClinVar PMID:25741868
- P4HA2 (prolyl 4-hydroxylase subunit alpha 2): IAGP from ClinVar; IAGP from OMIM; IAGP from ClinVar PMID:25741866; 1 more
